Gene list: mmc
Species: Homo sapiens
Database: Harmonizome dataset GeneRIF Biological Term Annotations
Set type: biological term
Association: gene-biological term associations from literature-supported statements describing functions of genes
Measurement: association by literature curation

Genes (7):
AKR1B10, CCN2, MYEOV, SDC1, TLR6, TNFRSF13B, TNFSF13
